abnormal uterus weight
Mus musculus (genes given as human orthologs), Harmonizome dataset MPO Gene-Phenotype Associations

anomaly in the weight of the female organ of gestation (Mammalian Phenotype Ontology, MP_0004903)

Link: http://www.informatics.jax.org/searches/Phat.cgi?id=MP:0004903
Set type: phenotype
Association: gene-phenotype associations from phenotyping studies of knockout mice
Measurement: association by various assays depending on phenotype

Genes (24):
WHRN, VDR, CBS, VGF, CHST8, NR5A2, LHX3, LEPR, CYP19A1, CHST10, MARK2, UBE3A, EPHA1, KISS1, FSHR, BMAL1, ESR1, TIMP1, GHR, EGR1, PHB2, KISS1R, ERRFI1, CFTR
